# SP110 (SP110 nuclear body protein)

Organism: Homo sapiens
Source: ChEA3 tissue library, circulatory
Content: genes co-expressed with the factor in samples of this tissue

Co-expressed genes (300):
IFIT3, IFIT1, RSAD2, EPSTI1, CMPK2, IFIT5, IFIT2, HERC5, MX2, SLC8A2, SMTNL1, MC5R, SNAPC1, OASL, TRIM14, MX1, HERC6, PNPT1, IFIH1, IFI6, TEKT1, RIGI, OAS2, ISG15, USP18,
SRMS, OR7E115P, OAS3, ERN1, RP4-641G12.3, ACR, DDX60L, DTX3L, OAS1, USP36, DCLRE1CP1, HELZ2, ATP2B3, FBXO39, MIA-RAB4B, SLC15A3, IRF7, RTP4, NHLH1, FAM194C, SAMD9, SMIM23, NLRP9, CEACAM20, ETV7,
EPHA8, DASS-161H22.6, FUT7, PARP9, SQSTM1, IFITM1, OR2K2, TRPM1, DDX60, GJB4, RRH, HSD17B3, HSD3B2, NEURL3, ZNFX1, NXF5, MAJIN, CDC42EP1, PLSCR1, RP1-102E24.6, N4BP1, RP11-113K21.3, ABCB11, RP11-476C8.2, SLC6A13,
RPS20P23, UNC5CL, VWA3A, SHFL, GAL3ST1, GJB5, CD274, LY6G6C, TDRD7, DHX58, PARP12, IFNA20P, AFF3, CYP1A1, ARL14, ZCCHC2, NPBWR1, ZRSR2P1, TECTA, BNIP5, LRIT3, STX1A, EIF2AK2, HSF5, ZNF385A,
GNAT1, LLNLR-304A6.2, SH2D4B, SLC25A28, SP100, RP11-1319K7.1, RP11-195E2.2, PRSS3P4, OLIG2, SP6, CTRB2, PML, PRDM10, NLGN3, OR10J3, PATL1, PARP10, SLC5A11, SP140L, RP5-1055C14.6, PPP1R15A, CTRB1, IFI16, SAMHD1, TAP2,
TRIM25, RRN3, ATP6V1G2-DDX39B, GDF15, GH1, RNF213, IFI44, CSRNP1, RNF114, BATF2, AMH, FBXO6, AOC2, MATN1, SLC35G2, CLDN6, RP11-1277A3.2, SPATS2L, RP11-466G12.3, RP11-55J15.2, GABRR2, ADAR, RP11-108F13.2, PYY2, CCNB3,
REM2, PRSS51, IFNB1, BCAN, CPLX3, AC079325.5, ZNF697, KLRG2, PALM2AKAP2, LMAN1L, SLC12A7, IFNA22P, ZNF296, PABPC1L2B, GPR142, EN2, ATE1OSP, KCMF1, OR7E26P, FOSL1, FUT5, SERINC4, NDUFA5P8, TAP1, RP11-195E2.1,
AC017079.3, CORO7-PAM16, GPATCH1, HLA-DOB, OLFM5P, IL4I1, BRAP, C16orf96, CYP21A1P, RP11-694I15.7, HSD3B1, FAM216A, CMTR1, PYY, AC016831.6, OR52K3P, PLAC8L1, AKAP17A, BNIP3P11, RP11-6L6.2, RET, LY6E, EPHA2, LTA, RP11-2C24.5,
CDV3, HPX, SUPT20H, RP11-112L18.1, ALG2, ATXN1L, TLR9, TMEM62, CITED2, RP11-362M19.1, MYD88, TEKT5, UBQLNL, FBRS, SHISA5, ACTRT1, RBBP6, BHLHA15, SLC10A5, TRIM22, ENDOU, GRIK4, RP11-287D1.3, GMEB2, RIPOR1,
FNDC8, ANKLE2, DRICH1, IFI27, BRPF3, SLC9A8, ANO7L1, NOP14, ACSM4, PLD6, ATF4, PARP14, NLRC5, SCAF4, NCOR2, SPMIP4, PTPN7, CNKSR1, SURF6, GNG3, CLASRP, RP11-17M15.2, OOSP1, UBE2L6, KIFC3,
TIGD4, IFITM3, SYCE2, HGFAC, UNC93B1, DDX31, PTPN1, NAV2, PPAN-P2RY11, ISG20, PNO1, RP11-670E13.3, RP11-126O22.10, CANX, CTC-487M23.8, TLK2, OVGP1, SAP130, OR10J7P, KCNG3, DRC11L, UBIAD1, SLC38A3, RP4-713B5.2, GAL3ST2,
RNF6, STAT1, TOMM22P5, FOXA3, GOLGA6B, BTC, NR3C2, NKPD1, DHX37, YY1AP1, DNM1P33, RP11-1348G14.6, OGFR, GSTM2P1, MPL, TEX2, FAM186B, IFNA5, RASSF1, TRIM21, ELL, GTPBP1, PALB2, DDX21, GPN2
